Phosphatidylinositol glycan anchor biosynthesis (PIG)
Homo sapiens, HGNC gene groups

References: PMID:22265715.

Identifier: HGNC group 680

Members (21):
- PIGA (phosphatidylinositol glycan anchor biosynthesis class A)
- PIGB (phosphatidylinositol glycan anchor biosynthesis class B)
- PIGC (phosphatidylinositol glycan anchor biosynthesis class C)
- PIGF (phosphatidylinositol glycan anchor biosynthesis class F)
- PIGG (phosphatidylinositol glycan anchor biosynthesis class G (EMM blood group))
- PIGH (phosphatidylinositol glycan anchor biosynthesis class H)
- PIGK (phosphatidylinositol glycan anchor biosynthesis class K)
- PIGL (phosphatidylinositol glycan anchor biosynthesis class L)
- PIGM (phosphatidylinositol glycan anchor biosynthesis class M)
- PIGN (phosphatidylinositol glycan anchor biosynthesis class N)
- PIGO (phosphatidylinositol glycan anchor biosynthesis class O)
- PIGP (phosphatidylinositol glycan anchor biosynthesis class P)
- PIGQ (phosphatidylinositol glycan anchor biosynthesis class Q)
- PIGS (phosphatidylinositol glycan anchor biosynthesis class S)
- PIGT (phosphatidylinositol glycan anchor biosynthesis class T)
- PIGU (phosphatidylinositol glycan anchor biosynthesis class U)
- PIGV (phosphatidylinositol glycan anchor biosynthesis class V)
- PIGW (phosphatidylinositol glycan anchor biosynthesis class W)
- PIGX (phosphatidylinositol glycan anchor biosynthesis class X)
- PIGY (phosphatidylinositol glycan anchor biosynthesis class Y)
- PIGZ (phosphatidylinositol glycan anchor biosynthesis class Z (Gwada blood group))
